Organism: Homo sapiens
Source: miEAA, miRWalk GO mature

microRNAs (4):
hsa-miR-26b-5p, hsa-miR-330-3p, hsa-miR-421, hsa-miR-124-3p

microRNA set: GO0048495 roundabout binding
